Organism: Rattus norvegicus
Source: SMPDB, Enrichment Map gene sets
Note: members projected from human orthologs

Genes (9):
Nampt Nmnat2 Nmnat1 Rora Nqo1 Sirt1 Npr1 Clock Ppargc1a

Pathway: NAD+ Signalling and Aging
Identifier: SMP0084271
